Organism: Homo sapiens
Source: Harmonizome dataset BioGPS Cell Line Gene Expression Profiles
Set type: cell line
Association: gene-cell line associations by differential expression of gene across cell lines
Measurement: gene expression by microarray

High expression (796):
EVC, STIM1, RIN3, PLEKHF1, ADCY8, NALF1, CACNA1C, TESK1, CAMTA2, SH3BGR, MAN1C1, ASB1, FAIM2, TMPRSS15, NR0B1, PAMR1, SLC9A8, HAS1, CLCN6, BBS7, KPLCE, ADAMTS5, MCF2L, CRYM, DENND1A,
FPR1, IL36RN, MYOZ2, ITGBL1, ACOX3, PHEX, PSMD9, CPEB1, AQP9, PDSS2, AAK1, PALMD, MAP1A, PID1, MYO9A, IGFBP1, PPP1R7, NRBF2, SLC31A2, SNX24, ECPAS, CHCHD3, CAVIN3, CARS2, RETREG1,
GLTP, PTGES, PSMD8, ATG5, ANO10, RMC1, NSMAF, TMEM120B, MSRA, KLF7, NAMPT, SPART, STAC, RRAGC, PI4K2A, ABLIM3, IARS1, ARL8B, RAB27B, PACS2, LIG4, ARMH3, TMEM222, LYRM2, CYLD,
AP3S2, HSPA9, EIF2S2, KIF5A, WASHC5, PYROXD1, SIRT6, ATP6V0D1, LDAH, TLN2, TRIM22, CRAT, MARCHF8, WASHC3, VAC14, FIG4, ZDHHC13, PAQR3, TMEM184C, HMOX1, FLVCR2, UST, SORBS2, BAALC, RIMS3,
TMEM8B, MARCHF2, KIF13B, LOC257152, CTSK, ENOX1, NPTXR, MTHFD2L, LY96, MAP9, ECM2, UNC5B, NADSYN1, DCLK1, ZFYVE26, DNAL4, EGR2, SIGLEC15, BBOF1, PAPPA2, TRIM68, MUM1, CGRRF1, STX2, SPAG16,
GARS1, TMEM38B, LARP6, RMND1, ISCU, ITPR1, ZEB2, LDAF1, NUPR1, MINDY3, CNIH1, FAH, WWP2, GALNT12, RTN3, UBE2L3, FYN, PDS5A, ABCA1, OXCT1, NUDT9, RAD17, FJX1, RNF19B, TCEA1,
SLC9D1, ACVR1, RNF170, NCDN, CYB5R4, ARHGEF6, FTH1, SLC38A7, TCIRG1, LZTFL1, RTN4, SNX2, ATOSB, MILR1, NFIC, NXPE3, MAP1LC3B, CMKLR2, CEND1, EMC2, RHOQ, PMM1, GNPDA1, CTNS, GTF2H1,
RABL3, HTR3B, IFT52, ITK, LIMK1, CCR1, MT1M, WDR25, ITPKA, GAREM1, PCBP3, TIMP4, KCNJ2, ATP1A2, RAB36, CDH13, THEMIS2, ELF5, GOLGA1, DET1, TLX2, ARHGAP10, TBC1D19, C14orf132, F8,
MTSS1, DBI, MAP2K5, CDKL3, PDE4DIP, CCPG1, DYRK3, ATP6V1F, AMBRA1, FKBP15, PSMB7, HSPA5, RGS20, NMB, LRRC8E, ABI1, SLC35A5, MAPKAP1, GET1, TMBIM1, HK1, SGMS1, UBXN2B, MCTP1, COQ2,
RCN1, PRKAG2, MAGOHB, RUFY3, MAP3K20, ADH5, KATNIP, CUL4A, DNAJC13, ENOX2, BRAP, VPS26A, LONP1, CLIP1, RAB32, ALDOA, SRI, MICALL1, MED8, COQ4, CCSER2, VLDLR, C1orf216, CTSA, RAB22A,
CTIF, ANXA1, PLEKHB2, KIF3B, POLDIP2, ATP5PB, NAPA, ASL, LRRC49, EXOC1, PITRM1, RDH11, LAMP5, PLEKHM1, UFM1, SARS1, C6orf120, CLCN3, WWOX, LAMTOR5, JAK2, GRB10, WASHC4, IMPACT, KYNU,
RAB1B, BIN1, DOLK, PPP1R3C, PLA2G15, PPARGC1A, ABCC9, DOCK3, ARC, TMEM53, NME5, C5AR1, SGCG, FGGY, RAB33A, CH25H, DTNA, LHX6, PAFAH2, DEPP1, ANK2, UBAP1, CACNA1A, UQCC1, NFE2L1,
EPS15L1, NDUFS8, CUL2, GLRX, PAPOLG, MOCOS, B3GAT3, CEP70, CBX7, NCKAP1, KPNA1, LINS1, HPF1, BHLHE41, EDEM1, SLC38A6, PSMC2, DOCK10, CETN2, YIPF1, RAB2A, KRABD4, REEP5, YARS1, OPTN,
AHR, ABR, SPATA7, NPC1, RGS3, MT1F, RAP2A, BABAM2, EEIG1, YWHAB, STXBP3, RPE, AP1AR, OXR1, TMEM50A, SPHK1, ATP6V1H, TMEM231, SSTR4, SUCLG2, KCTD7, PGLS, USO1, LPIN1, VPS13C,
UAP1L1, DMXL1, KCNMA1, PTP4A2, MRPS18A, TBC1D17, DGLUCY, SDCBP, MCHR1, ADRA1B, AHNAK2, SLC35D2, DUS4L, PEX11A, COX16, UBE2W, CLGN, HLCS, ATG12, WBP2, LAMTOR3, RAB4B, JAKMIP2, PTPRD, C1orf54,
KCNN2, APOH, DRC9, TBC1D8B, TOM1, STARD5, CLEC3B, PCDH9, CHRNA9, ZNF365, CHI3L1, RNF121, MOCS3, FNDC4, CLCN4, CTSD, OSGIN1, YIF1A, SSPN, ATP6V1D, NMRK1, SIRT7, CSTB, SYBU, GSAP,
GALNS, TIMM22, PHYH, CTSB, IDS, GEM, HMGCL, CARS1, MMP2, CORO1B, COPS8, ALDH3B1, KLHL21, IGFBP6, KLHDC10, SLC25A14, SRD5A3, ARFGEF2, SPTLC1, ESD, SERPINA4, NBAS, PSAP, USP46, TRAPPC3,
WIPI1, ARHGEF3, TNFRSF1B, SMYD3, RNF10, RUBCN, WBP4, VPS37C, RAB33B, STAM, SEC61B, CLIP2, RPS27L, BBS1, NDUFA5, CDC14B, ELMO2, XPA, TMBIM4, UROS, VIPAS39, GBE1, HLA-DPB1, IDH1, BMERB1,
TACC1, SLC11A2, ATP2B1, PCDHGA10, PABPC4, DRD4, RPL23AP7, TMEM165, ZFAND5, DNPEP, STX8, ZBTB6, APH1B, XYLT1, PLPPR4, GK3, GUCY1B1, PCSK1, KCNS3, RTN1, DGKI, DIS3, ADAM12, NUDT18, AMPH,
SYNE1, MAFB, PCDH17, MMP3, LMO2, SCRN3, KIF5C, BLK, EVI2A, GMFB, PGRMC2, HSPBAP1, ASB7, UBE2D2, SNTA1, METTL2B, ZMPSTE24, CSTA, FLRT2, RRAGB, WARS1, PIP5K1C, RNH1, GSDME, SUPV3L1,
SPATA6, SIAH1, HEBP1, ACTR10, DIP2C, CXCL2, ETFDH, RGP1, FNDC11, CRYBB1, LIM2, FLNC, MMUT, NPC2, SMS, MID1IP1, TBC1D13, STEAP1, MNT, PCDHGA1, FPGT, TPD52L2, ARMCX3, WDFY3, POR,
CPQ, CCDC91, ACAP2, CEBPB, ANKLE2, DNAJC10, DYNLT3, DNAJC24, DCTN3, MAN2B2, UBE2B, COMMD8, EDF1, GNAI3, ECHDC1, LAMP1, NPR2, MAD2L1BP, CRYAA, AVL9, RBFOX1, CPNE7, BBIP1, ALAS2, MAGOH2P,
MAN1A1, NPAS2, MAN1B1, UFSP2, ARHGAP12, CTH, CALHM2, LSS, HCN2, PTDSS2, MICU1, CARF, WDR19, OR6A2, MAPKAPK3, MFAP3L, AUH, GTPBP2, SALL1, COL15A1, STAG3L4, RNFT2, ARSL, CTSS, TK2,
RORA, NMNAT2, CXCL3, MSC, ALX1, IL21R, GREM1, HLA-DRB1, PTPRR, VGLL3, ACO1, VWA5A, POPDC3, AKR7A2, OSGIN2, TOPORS, KRT75, TOLLIP, COPZ2, PLIN3, CALU, VPS4A, GOLGA2, TAF9, SLC30A9,
SPINK1, HEXB, BEGAIN, JAM2, LTBP1, GOLGA5, RETREG2, CTSL, RAB1A, AZI2, TCEAL9, MKNK2, MED27, GNB5, TCTA, MTERF4, BRF2, TMEM255A, MCOLN1, BLVRB, NAGK, COQ10B, PCID2, TNFAIP6, RND3,
VPS26C, SLC24A1, YY2, ARMC9, SH2B1, APOOL, RB1CC1, MTMR9, MIR22HG, FAM3A, MVP, CNIH3, SEC63, RNF14, VPS8, FASTK, MINDY2, ATF5, BSN, NANS, C2CD2, RNF24, PRMT2, KLF12, SLC25A12,
SCAMP4, GSTM1, SNCB, NEDD4, RPS6KA2, LDLRAP1, ANKRD13C-DT, TMEM9B, FEM1C, OSER1, RALA, SH3BGRL3, CRY2, MTRF1, QDPR, SLC31A1, SARAF, EPOR, KTN1, OSBPL2, PIK3C2A, PLEKHO1, STX4, STXBP1, NUMB,
PHTF1, SPRING1, VPS39, DPY19L1, SYNE3, DIRAS3, HOPX, IRX5, CORO2B, NDP, HSD17B14, TGFBR1, TDO2, NGF, KLF13, CCN3, ENOSF1, TMEM131, NRIP3, ABCB8, NCAM1, MDFIC, WDR37, PIBF1, MAFG,
MARF1, PTN, GSTM2, APTX, TMEFF1, PTPRN, SEPTIN11, TAOK3, MED16, PPP3CC, DNASE2, ZNF23, PLD1, LAPTM4A, RSL1D1, DERL1, CTSO, ELOC, BRMS1, PLEKHO2, TMEM127, EPAS1, GNG10, ENTPD4, FAIM,
PLA2G2E, ZNF271P, MXRA7, DSCR4, HPS1, FUBP3, ZMYND11, CA12, CLCF1, SNX7, SLC1A1, CRBN, TLK1, RRAGD, PLAAT1, BICD2, RNPEPL1, CBR4, GLRB, TNPO3, VENTX, C8orf33, LPIN2, TCEAL4, VPS13B,
DCAF10, VPS35L, UBE2E3, ANKRD12, CHMP3, GAP43, AHNAK, FKTN, NDEL1, MAGEH1, LIAS, COL6A3, C3AR1, CLCC1, TECPR2, SLIT3, AGTR1, DENND4A, CLEC11A, SYT11, RRAD, EDNRA, TPK1, MCM9, GCNT1,
NCS1, GLCE, OLFML2B, EVI2B, VEGFB, PHLDA3, ASAH1, CA9, CYP20A1, ANKRD11, PHF20, LOC440792, MFF, DYNLRB1, NFASC, NDUFV1, USP2, SPP1, LARP1, LYRM1, UBE2J1

Low expression (950):
SLC25A6, PGGHG, NRSN2, GFER, EBI3, LYL1, SIGLEC7, SEMA6B, CYP4F12, NR2C2, ZNF85, LAPTM5, CLCN2, EXO1, KRT81, LILRB1, ARHGEF17, CLCA1, NUP153, EXD2, MOCS1, RPS11, THOC6, UBE2NL, ILRUN,
ARHGEF16, ROGDI, APH1A, NFYA, PIH1D1, BCAT2, FANCC, MSL2, ZMYM3, ZNF93, SLC19A1, ZNF562, E4F1, CEP85, NPHP4, AGPAT2, RNPS1, CDK2, SLC12A7, NOP56, RARA, GINS1, IL4R, RBM17, TFDP2,
VPS52, DHX16, NUDT3, IPO9, PARP1, SRPK1, ZNF91, MIR9-1HG, TMPO, FANCE, SRRM2, PCNA, APAF1, PPT2, LMNB1, TUBD1, HNRNPU, MARCKSL1, GTF2H4, PRUNE1, SRSF7, POM121, EPHB4, CBX1, UCK2,
MTMR1, GLO1, MAPK8IP3, TUBB, CDKN2C, BYSL, RASSF7, MRPL57, MTF2, MSRB1, PRRC2A, TXNRD3, DOK2, NR2C1, DENND2A, GMNN, RPA1, SNRPB2, CREBBP, GRIN1, NTHL1, ESRP2, TMF1, NCAPD3, ABCA7,
LRRK1, DTL, ZNF318, PPP1CC, ANKZF1, DDRGK1, APEX1, MAML1, POGZ, RNPEP, CBX8, JCAD, TRBC1, POU6F1, TCF3, RHOT2, PSTPIP1, NUBP2, MDC1, RPS18, RTL10, PDE8B, ZKSCAN3, ISG20L2, SCD5,
TOPBP1, EED, LSM2, LIMD2, JPT2, NARS2, SLC29A1, PALM, TUBG2, APBA2, FGFR3, CACNB3, SOX13, SSR2, URB2, WDR26, NXT1, ENTREP2, PPME1, PI4KB, SUPT16H, DHX57, SNRPB, NIPAL2, NPPA,
IGFBP5, CLUHP3, TNFSF12, SPEF1, MRPS14, NUCKS1, AGO2, NAA60, HMX1, POLR3K, PPCS, ANP32E, E2F3, HNRNPAB, DNMT1, POLE, BZW2, KNOP1, PLXNB1, PBX2, UPK3B, CFB, DARS2, DHX9, SPINT1,
BICRA, H4C3, MTHFS, NFATC3, SMC1A, MIA3, CD79B, S100P, EFNA1, PRKCZ, PAGR1, ZSCAN31, KRT31, XDH, LRRC8D, KLHDC3, MAP4K2, LDB1, GPR27, KRT15, GRPR, SEMA3B, EDEM3, AKAP17A, SPTBN2,
BICDL1, GTF3C4, PRDX6, TMEM177, HNRNPC, HMOX2, VPS16, TRIM26, RELN, KCNQ3, TIMELESS, MRPL42, FAF1, DDX11, NSUN5P2, KLHL23, SERBP1, EDN3, LTA4H, HMGB1, NLRX1, BAZ2A, BTN3A1, CDC7, LAMA5,
MTARC2, AHCTF1, HCFC1, CHST5, HSP90AB1, USP39, KAT7, U2SURP, DSCC1, IVNS1ABP, RBMS3, GATC, RASGRP2, PWP1, PSMC3IP, SEPTIN6, MTARC1, SF3B1, TLE2, CPSF6, ILF2, ICMT, ZNF667, SLC39A1, GNL3L,
ELAC2, SUMO4, GTF3C1, POLR2H, GNL3, WNT6, SRSF9, IQSEC2, SUMO2, NFATC1, ELAC1, SNRPG, SRRT, SERPINF1, IPO8, PMF1, BRD2, SYP, DNPH1, PLEKHA6, CHORDC1, SGSM2, TMCO1, DIO2, STIL,
CNKSR1, HFE, BAZ1A, NPRL3, ORC2, RBM38, CDC6, PIP5K1A, IFNGR2, C2CD3, TEK, HMGN3, CDC42SE1, PEX5, LUC7L, CEMIP2, GRIK5, THUMPD2, ZNF14, MC1R, ADRA2C, DDX31, PAK1IP1, CHAF1A, SLC37A1,
CUL7, ADAR, RABL6, CYP3A5, HSF4, GJB1, MRS2, TP53I11, ZNF573, ZNF43, SLPI, CDC25A, NOP2, ZNF211, UBE2N, ZNF331, VASH1, CYP2A13, PTBP1, HOXC10, PELP1, CCNL1, ST3GAL2, HACD3, FURIN,
NOSIP, CCT2, CTNNBIP1, RPRD2, CCL7, TTC38, SSR1, EAF2, CFD, PRIM1, ANKRD49, USPL1, NOL11, TRAF2, CDKL1, ITGB7, TOP3A, MOBP, KCNS1, MN1, PLK4, BIRC3, SNRNP70, CDH5, MTMR3,
ZNF74, RNF122, MYH10, KIAA0485, NPAS1, SEMA3F, ZNF337, COA4, MFSD11, G3BP1, NXN, ELAVL1, SNRNP200, RXRB, POGK, SOX4, FLAD1, ANP32A-IT1, CYP26A1, SCRT1, PNMA3, LOC647070, DEK, RANBP1, SIRPB1,
TSC2, CCDC134, GCNT4, PTPRO, CCT3, ZNF253, TRIM27, NIPAL3, SNRPF, RPS10, TRAP1, HNF1B, ZNF747, ABHD18, KCTD15, KRI1, NUCLEOLIN, HOXB9, ACTG2, WEE1, LOC100287590, ZNF665, UBE2K, IGFALS, HOXC13,
PRMT5, PHIP, NGDN, PTPRF, DNTTIP2, ADNP, OXTR, PTGES3, HNRNPUL2, BGN, PHF10, NSUN5, SCAF11, DOCK6, SNRPC, TIPRL, ZNF140, B4GALT3, RNF8, ZNF276, FOCAD, SCN2B, PSMB5, SETD5, MINK1,
MRPL48, NSFL1C, TYMP, RREB1, PANK2, TPR, POU2F2, FTSJ3, ZNF200, PATZ1, SETDB1, GINS3, ZNF384, ENGASE, FNBP1L, DDX18, SLC26A6, TELO2, PEAK1, PPP4R2, CCNE1, NASP, RFC4, HOXC4, TMEM63A,
EIF4A3, MAP3K1, TMEM212, RNF5, CUBN, ABCF1, AFDN, PRP4K, ZNF816, DAXX, AKT2, POU5F1P4, USP21, DR1, KDM5A, NCF4, ZC3H11A, MAPK8, TLR6, PDGFB, CLK2, GOLGA8A, SRRM1, ZNF544, KCNAB2,
ZNF587, CCNT1, KIF3A, CACYBP, FUBP1, IL32, CFAP70, SNRPE, TIMM8B, RING1, KCNJ15, LOC389906, GEMIN6, CSNK2B, ZNF551, PEX26, CCL27, MYO19, SETD1A, HNRNPA0, PHLDB1, SFTPB, RPL38, SNAI1, SLC25A40,
POLA2, SKP2, GINS4, CCNE2, PPIE, PSMB2, WDR46, SLC8A2, ZNF613, WDHD1, PLCG2, MCM7, DAP3, PCK1, KIFC1, MED1, HSPB2, MCM4, KRT76, ST14, DUSP9, FANCI, CLSTN1, ARHGAP33, ZNF107,
KNTC1, MEF2D, THAP12, MYCBP, SLC12A2, RIF1, SNRPA1, TONSL, ADCY1, TARBP1, XRCC5, JMJD4, NCAPD2, TBL1XR1, HOXC8, VCPKMT, BCLAF1, HAUS5, ASRGL1, ZNF266, NUP43, PRX, PRCC, PTCRA, SNX10,
PRR14, CLNS1A, VWA1, ZMYM2, GRB2, APOL1, SAFB2, TAF5, RASA3, CRIP1, DNAAF2, CMTR1, ZNF592, PNPLA4, RCOR3, PDS5B, TAF5L, EHMT1, PER1, SETMAR, RBMX, DCTPP1, SAFB, FSTL3, TGIF2,
MSH6, METTL25B, DAPK2, CORO7, ABCB6, DUSP12, GTF2H3, RAD1, SMARCC1, CDS2, KDM1A, VARS1, SGK2, ETNK2, PUS3, ARMC7, H2AX, GNL3LP1, FCGR2B, IL5, DNA2, ACOX1, GTF2H2B, PSMB4, KAT2A,
CAD, NSUN5P1, CNPY3, JPT1, COL18A1, TRANK1, PIDD1, CENPI, RPS2, PPM1G, CHAF1B, IL27RA, MMRN2, TNNT2, HEXIM1, LANCL2, PKMYT1, PLK3, ABO, EDC3, NPFFR1, CLSPN, AKAP13, WRAP73, PTK7,
GTPBP3, SNHG20, NPAT, ZNF468, GUSBP3, SPSB3, LBR, NKX2-1, ALDH18A1, WHR1, TNR, HAPLN2, GGCT, NHERF2, KCNQ1, SLC2A11, EPHX2, SLC29A2, RPL10, SREK1, POU3F1, HYAL2, STRN4, CHTOP, NKTR,
NCKIPSD, NVL, RAPGEF5, GNL1, NDUFC2, PIP4K2B, FKSG49, TMEM97, SRSF4, LAIR2, LTBR, CYP11B2, DDX42, REL, RGS14, ADISSP, PODXL, SINHCAF, TSPY1, FAM182A, CLDN4, FKBP4, CCHCR1, NOVA2, MCM2,
PTPN6, ITPKB, FIRRM, CHEK1, ZNF335, ZNF324, STAG3L1, SLC22A7, NUP107, SRP54, PCSK7, UNC13A, EHBP1, HPCAL4, ARHGAP19, RBMS2, GLMN, BLTP2, GTF2B, RBM15B, PYY2, YEATS2, SNAPC3, ZNF185, KIR2DS3,
ABCD3, ZNF273, TM7SF2, CELA3B, KMT2A, RGL2, DUS1L, POLR3B, SLC26A1, NFRKB, ZNF669, KLHL9, CYRIB, PMEPA1, ATXN7L3B, QRICH1, ADCY3, MTAP, ADRB2, CCL17, ZFP30, TFR2, ZNF426, CFHR2, AP5S1,
SIPA1L1, KANK3, C1orf56, ALDH1B1, LOC57399, LIMD1, PILRB, PRR14L, NR4A1, C11orf16, UCHL5, PIGC, ASAP3, TRIM13, AP1G2, RTRAF, HOXB5, SLC5A5, MACROH2A2, CPAP, MAT2A, ABCA11P, ZSCAN12, NDOR1, RMND5A,
ZBTB17, SNRNP25, CLASRP, OAS3, FAM193B, AANAT, MEPE, NFIX, BLMH, PRB3, SOCS1, KCNK5, KCNA6, EVPL, RPL22, DFFA, ABCG1, AAAS, FAM169A, TRIM28, KRT24, FYB1, HNRNPL, DND1, HELZ,
MCM3, GTF2I, ALLC, CEP170B, PPP1R12A, NKX6-1, GSK3B, RPL27, PIK3R4, EZR, CCNF, RPL5, TXNIP, CABIN1, FRMD4A, CEP76, RPL36AL, WIF1, IQCC, CORT, CTPS2, TNPO2, EMX1, NUP160, EIF4A2,
HROB, UBE2O, PUM1, SDF2L1, CEP112, SCYL2, FKBP11, CCDC71, EMSY, NPEPL1, HES1, SFMBT1, GYPE, HPGD, SNX27, DDX17, SF3B4, APMAP, GYG2, DOP1A, RO60, POLR1D, GSTM3, CEP97, FLRT3,
LILRB4, PHF3, SH3PXD2A, C1orf35, ELN, ZNF813, IKBKE, PRRC2C, PIM2, TBCC, NEK7, MARK2, FRMPD4, ZNF219, ADH1A, ME1, TAGLN, CDIP1, MAPRE3, ARSD, PIPOX, NUP85, ZNF692, PNP, ZBED1,
PRORP, ADGRL1, CENPO, CAPRIN1, TMEM259, MAP3K2, HTATIP2, METTL16, SETD2, CCND3, HIP1R, MRM2, TSPAN12, SRPRA, SORT1, NOLC1, WNT10B, CDC27, TSR1, SFRP5, ETV4, TAL1, FABP2, BCAM, LDB3,
AP2B1, PRODH2, MAP3K10, ABT1, FUZ, CHD3, ARK2N, CD209, SDF2, PLCD1, GRWD1, GPR135, EGR1, SNX4, HEATR6, ALS2CL, NOTCH1, MCM10, ZNF354A, SMAD5, OXA1L, ZNF44, PDCD11, PHF24, CTPS1,
MYL10, FOXRED2, HNRNPA2B1, MRPS34, TNS1, CD8A, METTL3, BAG6, GABRA4, POMP, HDAC1, CNTNAP2, BAHCC1, CNGB3, RAD51AP1, MOGS, DOK4, FLOT2, MRPL28, SEPTIN9, COQ8B, RABEP1, METAP2, PNN, JPH3,
HAT1, PSMD4, MAPT, EHHADH, CEMP1, ZNF652, CGREF1, SUSD6, MLXIPL, APOA4, TUG1, RHAG, TERT, EBLN2, UBAP2L, NKRF, SAA3P, PRSS53, CCT6A, HSD17B7, ITPA, LRCH4, LOC202181, ITGA2B, CD83

Gene set: U87
